Disease: neurodevelopmental disorder with behavioral, ear, and skeletal abnormalities
Species: Rattus norvegicus
Database: Alliance of Genome Resources disease annotations
Description: An autosomal dominant intellectual developmental disorder characterized by behavioral phenotypes and a variable set of malformations, including brain anomalies, clubfeet, skeletal abnormalities, and facial dysmorphism that has material basis in heterozygous mutation in the FEM1B gene on chromosome 15q23.
Identifier: DOID:0070809
Synonyms: NEDBES
Parent terms: is a autosomal dominant intellectual developmental disorder; is a Musculoskeletal Abnormalities
Evidence codes: IEA electronic annotation

Associated genes (1):
- Fem1b (fem-1 homolog B): implicated via orthology, IEA based on FEM1B (Hsa)
